Gene list: protein phosphatase type 2a regulator activity
Species: Homo sapiens
Database: Harmonizome dataset GO Molecular Function Annotations
Description: Modulation of the activity of the enzyme protein phosphatase type 2A. (Gene Ontology, GO_0008601)
Link: http://amigo.geneontology.org/amigo/term/GO:0008601
Set type: molecular function
Association: gene-molecular function associations from curated gene annotations
Measurement: association by literature curation

Genes (19):
- PPP2R5A (protein phosphatase 2 regulatory subunit B'alpha)
- PTPA (protein phosphatase 2 phosphatase activator)
- PPP2R3A (protein phosphatase 2 regulatory subunit B''alpha)
- EIF2AK2 (eukaryotic translation initiation factor 2 alpha kinase 2)
- PPME1 (protein phosphatase methylesterase 1)
- SET (SET nuclear proto-oncogene)
- ANKLE2 (ankyrin repeat and LEM domain containing 2)
- PPP2R2A (protein phosphatase 2 regulatory subunit Balpha)
- PPP2R2D (protein phosphatase 2 regulatory subunit Bdelta)
- IGBP1 (immunoglobulin binding protein 1)
- PPP2R2C (protein phosphatase 2 regulatory subunit Bgamma)
- ENSA (endosulfine alpha)
- PPP2R1A (protein phosphatase 2 scaffold subunit Aalpha)
- ARPP19 (cAMP regulated phosphoprotein 19)
- PPP2R5E (protein phosphatase 2 regulatory subunit B'epsilon)
- PPP2R5C (protein phosphatase 2 regulatory subunit B'gamma)
- PPP2R2B (protein phosphatase 2 regulatory subunit Bbeta)
- PPP2R5D (protein phosphatase 2 regulatory subunit B'delta)
- PPP2R5B (protein phosphatase 2 regulatory subunit B'beta)
